Organism: Homo sapiens
Source: miEAA, miRPathDB GO Biological process mature

microRNAs (1):
- hsa-miR-9-5p

microRNA set: negative regulation of hair follicle development
